Compound: MIZOLASTINE
Species: Homo sapiens
Database: Probes & Drugs

Targets (7):
- PDE3A (phosphodiesterase 3A): biochemical pActivity 5.21
- PDE4D (phosphodiesterase 4D): biochemical pActivity 4.89
- HRH1 (histamine receptor H1): antagonist; biochemical pActivity 8.57; cellular pActivity 8.57; drug target
- CHRM1 (cholinergic receptor muscarinic 1): biochemical pActivity 7.96
- HTR2B (5-hydroxytryptamine receptor 2B): cellular pActivity 4.77
- ADRA2A (adrenoceptor alpha 2A): cellular pActivity 4.64
- KCNH2 (potassium voltage-gated channel subfamily H member 2): biochemical pActivity 6.36; cellular pActivity 6.4
